# smooth muscle cell proliferation

Organism: Danio rerio
Source: Gene Ontology annotations
Aspect: biological process
Evidence codes: IMP mutant phenotype; ISS sequence or structural similarity

The multiplication or reproduction of smooth muscle cells, resulting in the expansion of a cell population.

Genes annotated directly (2):
- foxo1a (forkhead box O1 a): acts upstream of or within, IMP PMID:28049660; IMP (part of smooth muscle tissue development) PMID:28049660
- naa35 (N-alpha-acetyltransferase 35, NatC auxiliary subunit): involved in, ISS

Identifier: GO:0048659
Synonyms: SMC proliferation
Parent terms: is a muscle cell proliferation
